mitogen-activated protein kinase kinase kinase binding (GO:0031435)
Caenorhabditis elegans, WormEnrichr library GO Molecular Function AutoRIF Predicted zscore

Set type: genes predicted for the term from their co-expression with genes already linked to it

Genes (200):
abts-3, acy-1, acy-3, adm-2, aex-3, akap-1, atgp-1, B0198.3, bam-2, bug-1, C11E4.6, C24A8.6, C34F6.10, camt-1, ccb-1, cdh-1, cfi-1, che-3, ckr-2, cla-1, clip-1, cpna-5, ctbp-1, daf-4, daf-5,
dep-1, dgk-1, DH11.5, dip-2, dlk-1, dnbp-1, dyc-1, dyn-1, dys-1, egl-10, egl-19, egl-2, egl-30, egl-44, egl-8, exc-5, exc-7, F07C6.4, F10E7.9, F21D12.3, F26F12.3, F28C1.3, F28E10.1, F32B5.7, F33G12.6,
F46G10.2, fbxl-1, fln-2, fmil-1, frm-1, frm-3, frm-7, gbb-1, gfrl-1, gid-2, gpa-7, gpb-1, gpcp-1, H10E21.5, hda-4, hif-1, hlh-30, inx-1, ist-1, jac-1, jip-1, jnk-1, jph-1, K02A6.3, K05F1.6,
K09F5.6, kcc-2, kin-1, kin-2, kin-29, klc-2, klp-4, kpc-1, ldb-1, let-526, lev-10, lgc-39, lin-14, lin-17, lin-59, M02E1.1, madd-2, magi-1, max-1, mef-2, mgl-2, mig-38, mig-39, miz-1, mlk-1,
mnk-1, mpz-1, nca-2, ncr-1, nep-11, nep-21, nep-26, nfki-1, nhr-1, nhr-3, nhr-88, nlg-1, nlr-1, nrx-1, olrn-1, pac-1, par-1, pde-4, pdfr-1, pef-1, pitp-1, pkc-1, plc-1, plx-1, plx-2,
pry-1, ptl-1, ptp-1, ptp-3, qui-1, R04E5.8, R06C1.6, rbc-1, rbf-1, rgs-6, rig-1, rpm-1, sad-1, saeg-1, scd-1, sem-4, shn-1, sipa-1, slo-1, sma-9, spc-1, spv-1, sup-37, syd-1, syg-1,
T12A7.2, T13H5.1, T23F2.2, T28D6.4, tax-6, toca-1, toe-4, tom-1, tpa-1, tps-1, tub-2, twk-2, unc-1, unc-10, unc-103, unc-13, unc-14, unc-16, unc-18, unc-2, unc-33, unc-36, unc-41, unc-43, unc-44,
unc-49, unc-51, unc-53, unc-68, unc-7, unc-70, unc-73, unc-79, unc-80, unc-82, unc-83, unc-9, vhp-1, W03G11.4, W06H8.6, wdfy-3, Y43F8C.3, Y54G2A.26, Y64G10A.7, zag-1, ZC190.4, ZC443.3, zfh-2, zfp-1, zoo-1
